Organism: Homo sapiens
Source: Enrichr library Rummagene signatures
Set type: gene sets mined from supplementary tables of open-access papers
Resource: https://rummagene.com/

Labelled up (15):
CEBPA, CREB1, CTNNB1, EGR1, HIF1A, MTPN, NOTCH1, SMAD1, SMAD2, SMAD3, SMAD4, SMAD7, SP1, STAT4, TP53

Gene set: PMC4677315-srep17686-s5.xls-IPA Transcription Factor up-Upstream Regulator
Study: PMC4677315
